Organism: Homo sapiens
Source: LncTarD

Positively regulated targets (6):
- HMGB1 (high mobility group box 1): Non-small cell lung cancer, ceRNA(miR-577), cell proliferation(+);cell migration(+);cell invasion(+);apoptosis process(-);WNT/beta-catenin signaling pathway(+); PMID 32386483
- RRM2 (ribonucleotide reductase regulatory subunit M2): Breast cancer, ceRNA(miR-204-5p), cell proliferation(+);cell invasion(+);apoptosis process(-); PMID 30457164
- EPS8 (EGFR pathway substrate 8, signaling adaptor): Breast cancer, ceRNA(miR-137), chemoresistance(+);cell proliferation(+);apoptosis process(-);cell cycle(+);tumor growth(+); PMID 30203615
- USP47 (ubiquitin specific peptidase 47): Osteosarcoma, ceRNA(miR-101-3p), cell proliferation(+);cell migration(+);cell invasion(+);apoptosis process(-);WNT/beta-catenin signaling pathway(+);AKT/mTOR signaling pathway(+); PMID 32379981
- SOX4 (SRY-box transcription factor 4): Colon cancer, ceRNA(miR-204), cell proliferation(+);cell migration(+); PMID 32606930
- ATXN7L3 (ataxin 7 like 3): Cervical cancer, ceRNA(miR-877-5p), cell proliferation(+);cell invasion(+);cell migration(+);tumorigenesis(+); PMID 31737900

Negatively regulated targets (1):
- MIR136 (microRNA 136): Melanoma, sponge, apoptosis process(-);cell proliferation(+);cell migration(+);cell invasion(+); PMID 31002140

Regulator (lncRNA or gene): DSCAM-AS1 (DSCAM antisense RNA 1)
